Gene set: U2AF1L4 human tf ARCHS4 coexpression
Species: Homo sapiens
Database: Enrichr library ARCHS4 TFs Coexp
Set type: genes whose expression correlates most with the named gene across public RNA-seq samples
Resource: http://amp.pharm.mssm.edu/archs4

Genes (299):
AC008686.1, AC016712.1, AC073065.3, AC083899.1, AC110926.4, AC156455.2, ACBD4, ACBD7, ACTG1P9, AD000671.6, ADAM29, ADGRD2, AFMID, AKIP1, AL049758.2, AL049794.1, AL354828.2, ALG14, AMD1P4, AP003068.18, AP006285.1, AP006285.2, AP1S3, AP4S1, APOBEC3D,
APOOL, ARHGEF26, ASB18, ATP1A4, ATP8B3, BCAS4, BCDIN3D, BNIP3P28, BPNT1, BTBD7P1, C1orf167, C2orf81, C2orf92, C4orf36, C5AR2, CA5A, CA5B, CACNA1A, CATIP, CATSPER2, CATSPERB, CATSPERG, CCDC142, CCL16, CCNB3P1,
CDHR4, CDKL1, CEP43, CFAP97D1, CHST12, CHST5, CHST6, CIBAR1P2, CICP27, CLN3, CLNK, CMB9-22P13.1, CNR2, COA8, COMMD4, CRPPA, CSF2RA, CTB-134H23.3, CTC-281F24.3, CTD-2245F17.3, CTD-2521M24.4, CWF19L1, DDX50P1, DHODH, DISP2,
DNAAF10, DRC9, EFCAB11, EGFL8, F2RL3, FAAP24, FADS3, FAM124A, FAM153CP, FAM221A, FAM74A4, FBXO48, FOXP1, GBP1P1, GCM1, GDPGP1, GEMIN6, GPLD1, GPR35, GRM6, HCAR1, HEPACAM, HERC2P5, HERC2P8, HINFP,
HNRNPA1P40, HNRNPA1P54, HYKK, IBA57, ITPRIPL1, IZUMO2, KB-1980E6.2, KCNG4, KCTD19, KIF6, KLHL33, LDHBP1, LIN52, LIPH, LMOD3, LPIN3, LRMDA, LRRC36, LRRC57, LRRC74B, LRTM1, LYPD5, MARCKSL1P2, MARVELD2, MARVELD3,
MAS1, MCF2L2, MDS2, ME2, METTL2A, MGAT4C, MIX23, MIXL1, MMAB, MOGAT3, MORN3, MPLKIP, MRPS17P1, MTCO1P25, MTHFD2P1, MTND4P30, MYO15A, MYO3B, NDUFV3, NEK5, NEK8, NIFKP4, NKAP, NMNAT1, NOG,
NOS1, NOTO, NPFFR1, NTNG1, NUGGC, OLA1P2, ONECUT3, ORC6, P2RX5-TAX1BP3, PCDHGA6, PCNX2, PDCD6IPP2, PDE11A, PDE4C, PDE6B, PDZD7, PGBD4, PLA2G4C, PLD5, POLN, PPARA, PRKN, PRSS27, PRXL2C, PSPN,
PTGIR, RBM22P2, RHD, RILPL1, RNASEH2B, RNF125, RNF168, RP1-296G17.3, RP1-34L19.1, RP11-111M22.2, RP11-113I24.1, RP11-114F3.5, RP11-118D22.3, RP11-154D6.2, RP11-15G8.1, RP11-229P13.2, RP11-266L9.1, RP11-270M14.1, RP11-286N22.8, RP11-290O12.1, RP11-2I17.1, RP11-307A17.2, RP11-346I3.2, RP11-354K4.1, RP11-358L22.2,
RP11-364B6.2, RP11-43P5.1, RP11-44F14.1, RP11-473P24.2, RP11-503N18.5, RP11-586D19.1, RP11-617J18.1, RP11-628J14.1, RP11-77H9.1, RP11-804M7.1, RP11-809N15.3, RP11-93O17.2, RP5-1000K24.2, RPGRIP1, RPL21P44, RPP14, RPS6KA5, RSKR, SCIMP, SCLY, SFI1, SH2D3A, SHE, SHOX, SLAMF6,
SLC25A45, SLC25A48, SLC35E3, SLC36A2, SLC60A2P1, SLC9A4, SNRNP35, SPACA6, SPATA17, SPATA4, SPC25, SPIRE2, SPRYD4, STAG3L2, STPG1, SULT1A1, SUZ12P1, TCEANC2, TLCD2, TMEM105, TMEM145, TMEM192, TMEM213, TMEM239, TNFSF13B,
TPH1, TRIM41, TRIM72, TRIM73, TRMT10B, TSLIG1, TSLIG3C, TTC39C, TTLL2, TVP23C, USE1, USHBP1, VENTX, VRK3, XKR9, YIPF4, YWHAQP5, Z97634.3, ZBTB25, ZBTB8A, ZBTB8B, ZC3H7A, ZC3H8, ZDHHC24, ZKSCAN3,
ZNF101, ZNF26, ZNF283, ZNF333, ZNF397, ZNF414, ZNF506, ZNF527, ZNF556, ZNF578, ZNF665, ZNF688, ZNF70, ZNF713, ZNF716, ZNF726, ZNF785, ZNF793, ZNF835, ZNF843, ZNF876P, ZNF891, ZNF969P, ZNF99
